craniosynostosis
Rattus norvegicus, Alliance of Genome Resources disease annotations

A synostosis that results in premature fusion located in skull.

Identifier: DOID:2340
Synonyms: acrocephaly; Brachycephaly; craniostenoses; Craniostenosis; craniosynostoses; Craniosynostosis, nonsyndromic unicoronal
Parent terms: is a synostosis; is a Craniofacial Abnormalities
Child terms with annotated genes: Loeys-Dietz syndrome (8); cranioectodermal dysplasia (6); Baller-Gerold syndrome (1); Beare-Stevenson cutis gyrata syndrome (1); Cole-Carpenter syndrome (2); 3MC syndrome 1 (1); Muenke syndrome (1); craniosynostosis 7 (1); craniosynostosis 6 (1); craniosynostosis 2 (1); craniosynostosis 1 (1); craniosynostosis 3 (1); craniosynostosis 4 (1); brachycephaly, trichomegaly, and developmental delay (3); craniosynostosis-scoliosis syndrome (1); frontonasal dysplasia 2 (1); Antley-Bixler syndrome (2); Jackson-Weiss syndrome (2); C syndrome (1); acrocephalosyndactylia (7); Crouzon syndrome (39)
Evidence codes: IEA electronic annotation; IMP mutant phenotype

Associated genes (18):
- Alx4 (ALX homeobox 4): implicated via orthology, IEA based on ALX4 (Hsa)
- Thsd4 (thrombospondin type 1 domain containing 4): implicated via orthology, IEA based on adamtsl4 (Dre)
- Frem1 (Fras1 related extracellular matrix 1): implicated via orthology, IEA based on FREM1 (Hsa)
- Ski (Ski proto-oncogene): implicated via orthology, IEA based on skia (Dre)
- Il11ra1 (interleukin 11 receptor subunit alpha 1): implicated via orthology, IEA based on IL11RA (Hsa)
- Gnas (GNAS complex locus): implicated via orthology, IEA based on gnas (Dre)
- Flna (filamin A): implicated via orthology, IEA based on FLNA (Hsa)
- Fgfr3 (fibroblast growth factor receptor 3): implicated via orthology, IEA based on FGFR3 (Hsa)
- Ppp3ca (protein phosphatase 3 catalytic subunit alpha): implicated via orthology, IEA based on PPP3CA (Hsa)
- Axin2 (axin 2): implicated via orthology, IEA based on Axin2 (Mmu)
- Msx2 (msh homeobox 2): implicated via orthology, IEA based on MSX2 (Hsa), Msx2 (Mmu)
- Nog (noggin): implicated via orthology, IEA based on NOG (Hsa)
- Rnu12 (RNA, U12 small nuclear): implicated via orthology, IEA based on RNU12 (Hsa)
- Fgfr2 (fibroblast growth factor receptor 2): implicated via orthology, IEA based on FGFR2 (Hsa)
- Bbs9 (Bardet-Biedl syndrome 9): implicated via orthology, IEA based on BBS9 (Hsa)
- Nell1 (neural EGFL like 1): implicated, IMP PMID:12235118
- Adamtsl4 (ADAMTS-like 4): implicated via orthology, IEA based on adamtsl4 (Dre)
- Cyp26b1 (cytochrome P450, family 26, subfamily b, polypeptide 1): implicated via orthology, IEA based on cyp26b1 (Dre)

Further genes annotated to more specific terms (71):
Rps23l1, Myh15, Ptk6, Tgfbr1, Tcof1, Polr1b, Lck, Ift140, Wdr35, Ormdl3, Cd96, Por, Smad3, Tsr2, Fgfr1, P4hb, Lyn, Myh3, Rps28-ps5, Fgr, Rps23-ps11, Myh4, Src, Ednra, Myh6,
Tgfb2, Specc1l, Ormdl2, Cilk1, Tgfbr2, Zic3, Wdr19, Yes1, Rab23, Myh13, Dhrs3, Recql4, Ift122, Ift43, Polr1a, Erf, Megf8, Sec24d, Twist1, Tgfb3, Gli3, Zic1, Rps23, Gja1, Myh7b,
Masp1, Frk, Sf3b2, Smad2, Dhodh, Fyn, Zswim6, Sf3b4, Rps28, Foxi3, Polr1c, Twist2, Tcf12, Myh7, Eftud2, Polr1d, Blk, Rps28-ps3, Smad6, Rps28-ps4, Hck
